Organism: Homo sapiens
Source: ChEA3 tissue library, endocrine glands
Content: genes co-expressed with the factor in samples of this tissue

Co-expressed genes (300):
NIFKP4, FFAR2, GP2, NOX4, SCAI, AC110926.4, IHO1, MYADML, DCLRE1C, SLC3A1, MARCKSL1P2, CYP3A43, ATP6V0A2, MIXL1, ZNF26, ZNF688, FGF8, SNX31, ZBTB8A, PDZD7, CTC-281F24.3, IL5RA, SHOX, PNLIPRP1, ZNF157,
NR6A1, GPR85, HAUS3, RAD52, RP13-93L13.2, SLC30A4, TTPAL, ZBTB8B, CNTLN, BCDIN3D, TUBGCP4, CACNA1A, RHOXF2, CNDP1, STMP1, P2RX5-TAX1BP3, RP11-38O23.4, RP11-44M6.3, ZYG11A, NOG, FAM124A, MYO3B, ZNF383, ATAD3C, FLACC1,
PINLYP, SCYL3, SLC25A48, DPP6, IQANK1, HEPACAM, SLC36A3, CARMIL1, MTND4P30, IFT22, GFOD1, TTC28, ZNF566, TNNT2, HYKK, RASGEF1B, SLITRK2, FAM221A, C17orf75, PRRT2, NPM1P40, BTN3A2, LRRC57, AC000367.1, RP11-507M3.1,
TTC39C, ZNF791, SLC60A2, DIS3L, USP8, PPM1N, NCALD, AC006509.7, ADAM29, HERC2P8, FGF23, CDIN1, TNFRSF9, CREG2, GMFB, HERC2P5, ZNF302, APOOL, PRRG3, PDGFA, KAT7, CABYR, PLAG1, PCDHGA10, SLC7A14,
LRRC69, FCF1, GPR155, NDUFV3, STK31, TNFSF13B, ASB11, RP11-51O6.1, ST8SIA1, ZNF576, MOGAT3, MIX23, NOVA1, ZNF100, LCMT2, NANOG, TYW2, PCDHB1, HNF4A, NEUROD2, GPM6A, RPP14, UBTFL11, PIF1, ERCC4,
UBE2N, LPAR4, SLITRK5, EYA1, VWA5B1, AP1M1, RP11-169L17.3, STMND1, SEPTIN12, LLNLF-187D8.1, MARCHF6, RRN3P3, AFMID, AC073055.2, GPLD1, Z97634.3, LIPH, ANKS1B, RP11-354K4.1, TRUB2, CLDN11, CTD-2521M24.4, GRM6, KLRK1, RPL23AP15,
MTHFD2P1, PLD5, KLLN, DNAH3, LRTOMT, PLEKHA3, TRAPPC2, RP11-680E19.1, NMD3, HMGN1P14, CHRNA5, PPM1K, AC074019.2, RP11-43P5.1, CEP126, LRRC34, B3GAT2, SV2C, MLANA, TBXA2R, BUB3P1, LPIN3, ZNF285, BRIP1, SCRG1,
FAM9C, NACA4P, EEF1A1P31, MORN3, MEMO1, RP11-231P20.2, RP1-34L19.1, KCNJ15, ZNF268, HIF3A, GBP1P1, CDH18, ZNF876P, LMOD3, FOXP1, DYDC1, PHACTR1, LHX9, HAS2, CFAP74, UTP6, TEX11, SLC2A4, RBM22P2, SINHCAFP3,
CLVS1, RSKR, SCGB2A2, ZNF556, LYPD4, ANKRD1, KNL1, KCNJ2, CACNA1D, GDPGP1, SAG, C16orf54, RBFOX3, DNMT3A, RPSAP48, PDCD4, SP110, KLHL6, CYP2C19, RNASE10, SCIN, ZNF99, DNAJB5P1, SLC35B4, POM121L7P,
HES2, ZNG1E, RP11-617J18.1, TMEM138, HRG, DDX4, PXYLP1, TRMT10B, HYPK, SPATA4, SLA2, RDH13, CRB1, MTCO1P25, SENP2, RSPH10B2, ESRRB, CFAP251, ME2, TERF2, RP11-694O4.1, ZNF345, TCL1B, RP5-928E24.4, IMMP1L,
ZNF843, RSPH10B, OPHN1, AC063976.7, ZNF121, CEP112, CDKL5, SYT14, FCRL2, TCF23, AC111200.2, CTC-479C5.12, DPPA3, COMMD4, TPH1, EIF3EP2, COQ5, POLR1C, MYO15A, FCAR, SERAC1, RPL32P3, IGHVII-30-43, KB-1980E6.2, SSH1,
AC136289.1, ZNF708, BUB1B, SRGAP1, DOCK8-AS1, RP11-74M13.4, VRK3, TTLL9, RPS6KA6, AC005086.2, RPL12P13, TSPAN31, ZNG1C, MED15P9, PAN3, EBPL, PLEKHS1, SMIM31, PSPN, CNKSR2, ACOXL, SHROOM1, ONECUT3, ARHGAP42P5, SCN11A

Transcription factor: ZNF570 (zinc finger protein 570)
